Relations of Saccharomyces cerevisiae NOP9 in curated interaction databases, through Pathway Commons

NOP9 interacts with ADH1 (IntAct) [PMID 14690591]; BMS1 (BioGRID) [PMID 17956976]; CDH1 (IntAct) [PMID 14690591]; CST6 (IntAct) [PMID 14690591]; ENO1 (IntAct) [PMID 14690591]; ESF1 (BioGRID) [PMID 17956976]; FCF1 (IntAct) [PMID 29054886]; GAR1 (IntAct/BioGRID) [PMID 14690591, 17956976]; GPR1 (IntAct) [PMID 14690591]; HAS1 (BioGRID) [PMID 17956976]; KNS1 (IntAct/BioGRID) [PMID 20489023]; KRR1 (IntAct) [PMID 29054886]; MRPL13 (IntAct) [PMID 14690591]; NAB2 (BioGRID) [PMID 19840948]; NDE1 (IntAct) [PMID 14690591]; NHP2 (BioGRID) [PMID 17956976]; NOC4 (BioGRID) [PMID 29361028]; NOP14 (IntAct) [PMID 29054886]; NOP53 (IntAct) [PMID 14690591]; NOP56 (IntAct/BioGRID) [PMID 16554755, 17956976]; NOP58 (IntAct/BioGRID) [PMID 14690591, 17956976, 21558325]; PIF1 (IntAct) [PMID 14690591]; PWP2 (BioGRID) [PMID 17956976]; RRP12 (BioGRID) [PMID 17956976]; RRP9 (BioGRID) [PMID 17956976].
NOP9 interacts with SEN1 (IntAct) [PMID 18342605]; SNU13 (IntAct/BioGRID) [PMID 14690591]; TSR1 (BioGRID) [PMID 17956976]; UTP11 (IntAct) [PMID 29054886]; UTP15 (BioGRID) [PMID 17956976]; UTP18 (BioGRID) [PMID 17956976]; UTP20 (IntAct) [PMID 29054886]; UTP4 (BioGRID) [PMID 17956976, 22431976]; UTP6 (BioGRID) [PMID 17956976].